Relations of Homo sapiens GALNTL5 in curated interaction databases, through Pathway Commons

GALNTL5 interacts with AHNAK (IntAct/BioGRID) [PMID 30021884]; PDIA3 (IntAct/BioGRID) [PMID 30021884]; RHOU (BioGRID) [PMID 26598620]; SCAP (BioGRID) [PMID 33961781]; TP53BP1 (BioGRID) [PMID 22990118].